# schizencephaly

Organism: Homo sapiens
Source: Harmonizome dataset GeneRIF Biological Term Annotations
Set type: biological term
Association: gene-biological term associations from literature-supported statements describing functions of genes
Measurement: association by literature curation

The presence of a cleft in the cerebral cortex unilaterally or bilaterally, usually located in the frontal area. (Human Phenotype Ontology, HP_0010636)

Genes (8):
- COL4A1 (collagen type IV alpha 1 chain)
- EMX2 (empty spiracles homeobox 2)
- F5 (coagulation factor V)
- HESX1 (HESX homeobox 1)
- LHX2 (LIM homeobox 2)
- MTHFR (methylenetetrahydrofolate reductase)
- SIX3 (SIX homeobox 3)
- SOX2 (SRY-box transcription factor 2)
